GO term: lipid localization
Species: Homo sapiens
Database: Gene Ontology annotations
Description: Any process in which a lipid is transported to, or maintained in, a specific location.
Identifier: GO:0010876
Synonyms: lipid localisation
Parent terms: is a macromolecule localization
Child terms with annotated genes: lipid transport (335)
Aspect: biological process
Further genes annotated only to more specific terms: 335
Evidence codes: IEA electronic annotation; ISS sequence or structural similarity

Genes annotated directly (1):
- STOML2 (stomatin like 2): involved in, ISS; IEA
